# inositol tetrakisphosphate kinase activity

Organism: Bos taurus
Source: Gene Ontology annotations
Aspect: molecular function
Evidence codes: IBA biological aspect of ancestor

Catalysis of the reaction: inositol tetrakisphosphate + ATP = inositol pentakisphosphate + ADP.

Genes annotated directly (1):
- IPMK (inositol polyphosphate multikinase): enables, IBA

Further genes annotated to more specific terms (1):
ITPK1

Identifier: GO:0051765
Parent terms: is a phosphotransferase activity, alcohol group as acceptor; is a inositol phosphate kinase activity
Child terms with annotated genes: inositol-1,3,4,5-tetrakisphosphate 6-kinase activity (1); inositol-3,4,5,6-tetrakisphosphate 1-kinase activity (1); inositol-1,3,4,6-tetrakisphosphate 5-kinase activity (1)
